Factor: HNRNPA2B1 (heterogeneous nuclear ribonucleoprotein A2/B1)
Species: Homo sapiens
Database: ChIP-Atlas target genes
Method: ChIP-seq peaks within 5 kb of the transcription start site, averaged over public experiments; at most 1,000 genes are listed

Genes ranked by mean peak score (58):
FRG2C, DUX4, FRG2, GTPBP6, CCDC200, SPAAR, ADM, MRPS18B, LOC102724652, CRYAA, USP17L20, USP17L22, OPRL1, LKAAEAR1, GAGE7, GAGE6, GAGE5, GAGE4, GAGE12I, GAGE12F, GAGE12B, MRPL53, USP17L18, USP17L17, USP17L11,
COL23A1, IFITM3, IFITM1, H1-2, TAF10, USP17L10, MOV10, H3-3B, OR2T1, USP17L21, USP17L12, RING1, SCGB1C1, CSKMT, C11orf98, ZNF581, ZNF580, WDR74, H4C3, H1-6, RRP36, MEA1, SCRIB, ATF4, TNFRSF12A,
THOC6, HCFC1R1, PABPN1, SMDT1, H4C11, ABCA7, TLCD2, CTNNB1
